# prostate adenocarcinoma

Organism: Saccharomyces cerevisiae S288C
Source: Alliance of Genome Resources disease annotations
Evidence codes: IEA electronic annotation

A prostate carcinoma that derives from epithelial cells of glandular origin.

Associated genes (17):
- CLB1 (B-type cyclin CLB1): marker via orthology, IEA based on CCNB1 (Hsa)
- FUS3 (mitogen-activated serine/threonine-protein kinase FUS3): implicated via orthology, IEA based on MAPK1 (Hsa)
- CLB3 (B-type cyclin CLB3): marker via orthology, IEA based on CCNB1 (Hsa)
- PKC1 (protein kinase C): marker via orthology, IEA based on Prkcq (Rno)
- PIN3 (Pin3p): implicated via orthology, IEA based on GRB2 (Hsa)
- CLB5 (B-type cyclin CLB5): marker via orthology, IEA based on CCNB1 (Hsa)
- IZH3 (Izh3p): implicated via orthology, IEA based on ADIPOR1 (Hsa)
- LSB1 (Lsb1p): implicated via orthology, IEA based on GRB2 (Hsa)
- PBS2 (mitogen-activated protein kinase kinase PBS2): implicated via orthology, IEA based on Map2k1 (Rno)
- IZH1 (PAQR-type receptor): implicated via orthology, IEA based on ADIPOR1 (Hsa)
- SCH9 (serine/threonine protein kinase SCH9): implicated via orthology, IEA based on AKT1 (Hsa), AKT2 (Hsa), AKT3 (Hsa)
- KSS1 (mitogen-activated serine/threonine-protein kinase KSS1): implicated via orthology, IEA based on MAPK1 (Hsa)
- STE7 (mitogen-activated protein kinase kinase STE7): implicated via orthology, IEA based on Map2k1 (Rno)
- CLB2 (B-type cyclin CLB2): marker via orthology, IEA based on CCNB1 (Hsa)
- CLB6 (B-type cyclin CLB6): marker via orthology, IEA based on CCNB1 (Hsa)
- IZH2 (PAQR-type receptor): implicated via orthology, IEA based on ADIPOR1 (Hsa)
- CLB4 (B-type cyclin CLB4): marker via orthology, IEA based on CCNB1 (Hsa)

Identifier: DOID:2526
Synonyms: adenocarcinoma of prostate; prostatic adenocarcinoma
Parent terms: is a prostate carcinoma; is a adenocarcinoma
